smooth endoplasmic reticulum
Homo sapiens, Harmonizome dataset COMPARTMENTS Curated Protein Localization Evidence Scores

The smooth endoplasmic reticulum (smooth ER or SER) has no ribosomes attached to it. The smooth ER is the recipient of the proteins synthesized in the rough ER. Those proteins to be exported are passed to the Golgi complex, the resident proteins are returned to the rough ER and the lysosomal proteins after phosphorylation of their mannose residues are passed to the lysosomes. Glycosylation of the glycoproteins also continues. The smooth ER is the site of synthesis of lipids, including the phospholipids. The membranes of the smooth ER also contain enzymes that catalyze a series of reactions to detoxify both lipid-soluble drugs and harmful products of metabolism. Large quantities of certain compounds such as phenobarbital cause an increase in the amount of the smooth ER. (Gene Ontology, GO_0005790)

Set type: cellular component
Association: protein-cellular component associations by integrating evidence from manual literature curation
Measurement: association by literature curation

Genes (18):
- GBA2 (glucosylceramidase beta 2)
- PSEN1 (presenilin 1)
- CASQ1 (calsequestrin 1)
- RYR1 (ryanodine receptor 1)
- SLMAP (sarcolemma associated protein)
- HSD3B2 (hydroxy-delta-5-steroid dehydrogenase, 3 beta- and steroid delta-isomerase 2)
- HSD3B1 (hydroxy-delta-5-steroid dehydrogenase, 3 beta- and steroid delta-isomerase 1)
- STX17 (syntaxin 17)
- TH (tyrosine hydroxylase)
- RYR2 (ryanodine receptor 2)
- PLCB4 (phospholipase C beta 4)
- KCNN2 (potassium calcium-activated channel subfamily N member 2)
- KCNJ2 (potassium inwardly rectifying channel subfamily J member 2)
- TTYH1 (tweety family member 1)
- JPH4 (junctophilin 4)
- MYO1D (myosin ID)
- MAPK8IP3 (mitogen-activated protein kinase 8 interacting protein 3)
- GABARAP (GABA type A receptor-associated protein)
